Set: cerebral gray matter
Species: Homo sapiens
Database: Harmonizome dataset TISSUES Text-mining Tissue Protein Expression Evidence Scores
Description: Brownish-gray nerve tissue, especially of the brain and spinal cord, composed of nerve cell bodies and their dendrites and some supportive tissue. (BRENDA Tissue and Enzyme Source Ontology, BTO_0000823)
Set type: tissue
Association: protein-tissue associations from automated text-mining of biomedical literature
Measurement: association by text-mining

Genes (797):
FOS, TAC1, CHAT, OPRM1, TH, SMN2, SMN1, BCS1L, SMUG1, NTS, GFAP, PNOC, BDNF, GAD2, NAIP, MBP, SYP, NPS, RBFOX3, PENK, HTR1A, MAPT, POMC, ACHE, PDYN,
CALB1, TRH, CALCA, CCK, MAPK14, TARDBP, SOD2, SST, MTR, DCX, APOE, PRNP, PVALB, CNR1, SLC17A6, SLC1A2, GAL, NPY, OLIG2, DBH, CDH7, MAP2, DRD2, HCRT, GDNF,
CDH19, SLC6A4, VRK1, DDC, DISC1, CALB2, PSENEN, OPRL1, SLC17A7, TECTA, SLC18A3, GRN, CRH, NGF, TACR1, ATXN3, MOG, AIF1, MARCHF7, CSTB, IGHMBP2, RICTOR, CDH4, GAD1, DECR1,
NOL3, AQP4, CSPG5, SOD1, NTF3, OPRK1, CA4, GAP43, NES, CASP3, EXOSC3, COMT, APP, PSEN1, CD68, DAD1, COL6A1, TPH1, PTH2, RTN4, GRM5, PCDHB4, CLIP1, HTR2C, SLC1A3,
C9orf72, PORCN, MAP1B, MCHR1, GPHN, PTPRZ1, ZNF804A, NEFH, IGLL5, VCAN, ASPA, NCAN, NTSR2, PTK7, TRPV1, RLN3, NRG1, DOP1A, GRIA4, MAG, CNTF, GLUL, AR, MEA1, SLC17A8,
GLG1, EPHB3, VIM, GLB1, ENO2, HTR3A, FUS, NOS1, SLC30A3, TRIM37, FAAH, NGFR, ABCE1, PAFAH1B1, GRIK1, GNRH1, BCHE, CARTPT, NOTCH1, NPFF, PNMT, SEMA3A, ISL1, DNTT, ALB,
ESR1, FTH1, EPHA4, RTN4R, PTH2R, KIAA0319, MAP4, FLNA, CDH8, GRM1, CST3, MFGE8, CACNA1C, HEXA, TAP1, PCM1, SLC17A5, NCF4, OPRD1, FTL, ZNF512B, GJD2, CNP, BCAN, PLLP,
TACR3, FABP3, GRIN2A, IFNB1, TFIP11, ADCY2, FGF2, MAOB, AP1M2, DRD3, KCNJ13, CA13, ABHD11, CDH12, CLN3, EIF4G2, ATRN, CNTN2, NPSR1, TNR, NPHS1, DNAH8, AP2M1, EDA, ARRB2,
SLC6A1, CGA, MME, MLX, JAG2, GRP, TSPO, RELN, CNNM2, NTSR1, MPC1, INS, GRIA2, BBS2, MYRF, PLP1, ICE2, GSK3B, IGF1, GRIA1, GRM2, EFHC2, MRI1, JUN, XRCC6,
PRL, AVP, CA1, CDH9, GABBR1, ATF3, CD4, GRIN2B, SELENOM, NLGN3, CARS2, NPB, ATXN7, FKTN, CCS, CRHR1, BAIAP3, ABCA8, NOC2L, SNX15, ADCYAP1, KNG1, RGS11, NRCAM, NF1,
CYREN, KCNJ10, TRPC7, CBS, ABCA2, DDX23, HP1BP3, CDH10, GRM7, GJC2, GAMT, L2HGDH, RD3, GJA1, GML, ARSA, SYN1, PGM3, GRM3, GALC, ACP3, LMNB1, MNX1, CCDC68, ADORA1,
SLC25A37, DCDC2, OPTN, ADGRA1, GRIN2D, SPIN3, CA2, MAOA, TNC, FOSB, ADA, GJB6, NPBWR1, TSEN34, CAPN14, GLS2, BAX, GLS, PISD, CRYAB, SLC1A1, RGS7, TPPP3, MT3, MOBP,
SCN1A, ERBB4, FBXO38, SKIC3, FNIP2, CAMP, XKR4, GTF2H2, RGS14, MC4R, VAMP1, LHB, NEFM, RXFP3, APOD, SCG2, MLC1, NOTCH3, EIF4G3, GRIK4, DAOA, HGSNAT, DCTN1, TMCO1, ARPP21,
SEPTIN7P2, TSPOAP1, SETD1A, TRIM26, ACKR5, ERCC8, TMCC1, HSPA12A, PRSS12, NPW, PVR, CST7, PAIP1, STK38, LEO1, NUP88, TF, PRKACA, LRRK2, TBR1, OXTR, CACNB3, ZMYND19, EFNB3, IL6,
IFT122, SLC12A3, SGPP2, MRGPRE, ESR2, NKX2-2, TPH2, PSAP, DRD4, LRRN3, FOXP2, CALM3, MGAM, CALM2, SEMA5B, CALM1, CA14, ATP6V0C, ARRB1, NRTN, EGR1, KLF7, NOTCH4, SELENOI, CYTH4,
PSEN2, NEU1, FKBP1A, IL1B, CHRNA4, GJC3, PAG1, MDK, IQSEC1, FAT1, NTF4, TSEN2, CELF3, SNAP25, CCKBR, CLU, MMP24, SLC19A3, CPNE3, LHX5, GSX1, CEPT1, CNTNAP1, GNB5, SKIC2,
TSNAX, PNMA1, RGS4, SKOR1, RPIA, IARS1, PLXNA4, CDH2, GRID1, TTBK1, GRM4, PBX4, PIRT, AHSG, GJB1, PTPN5, NRGN, DLL1, ZPR1, UCN, CDH20, ATP13A2, MIR107, MMP12, GRIK5,
CSF2RA, GPR162, CDK5, UTS2, ACE, ADRA2B, ADRA2C, CLN6, NOS3, SON, HSPA4, TGM5, NDUFB11, GRIA3, DNM2, OR13H1, COX5A, VCP, PTGS2, PPM1F, TOMM40, ZDHHC8, TUBA1A, NTN3, BTBD10,
ENAH, S100A9, GIGYF2, HTRA1, CTNNA2, GBX2, TNF, KCNC1, DGKI, MLXIP, SLC6A2, PRSS50, SLC17A1, ATP2B2, ACAN, APLNR, RET, HAPLN4, GPSM2, PIK3C2G, NXPH1, MBTPS2, ADRA2A, HK1, XPR1,
BEAN1, HYCC1, BICD2, VIP, VRK2, GLE1, YWHAQ, BTBD9, ARTN, MCPH1, ANK3, HTT, DBN1, FGF1, CDH18, NCAM1, TP53, GNG2, ICAM5, RTN4RL1, KCNC2, AP1S1, SLC17A9, NPAT, SLC30A7,
ZFP64, CTSD, SLC6A8, KIF1B, PNPLA6, SNAP23, SLC1A4, HTRA2, DLD, GSX2, MANBA, FOXP1, CRHR2, IDS, TMEM106B, NR3C1, DMRTA1, FN1, NOSIP, SLC7A3, HNMT, HSBP1, NPBWR2, GALR3, PHF1,
MYOM3, CLEC3B, PYY, SLC2A1, NT5C2, RGS9, DRG2, TSC1, CTNNA1, ELP1, NFASC, TSC2, ANKK1, ITGAM, PSPN, PPT1, TTBK2, EMX2, BCL2L1, ITPR2, QKI, ASPNAT, CTSH, SLC16A1, GUSB,
MMD, TANC2, LMTK2, PLAT, CTSS, CBLN1, ADAMTS18, GPR88, LHX3, PTPRC, GPR85, CDH15, EDN1, CDH22, GYPE, APBA3, AATF, ABCD4, SPEF2, ADORA2A, CCKAR, SDF4, PCNA, GZMM, TACR2,
RYK, CNGB3, TAC3, NHS, SSTR1, MC5R, LHX1, GPR139, FXYD6, CRCP, RESP18, NENF, ARFRP1, PDE7A, SYNJ2, OLIG3, PTBP1, TIAM2, DTNB, PDE10A, ADCY4, DGKB, ADCY7, PDE8A, NPFFR1,
BBX, FEZ1, ADCY5, RGS12, ADCY1, ADCY9, ADCY3, TAC4, PDE7B, SSTR4, DRD1, SOX1, ARX, QPRT, HAAO, GALR2, PMCH, VGF, RAMP1, ACVR2A, SSTR3, VIPR2, ADCY10, ANTXR2, ADCY8,
SLC29A4, RGS17, ADCY6, RGS20, PPP4C, STRN, CALCB, HRH3, KCNC4, SCGN, PAWR, GOSR2, TSEN54, SYNJ1, PAGE5, ESYT1, CHRNB2, GLRA2, SV2B, MSH4, CYTH1, CNTFR, MAS1, LTK, SQSTM1,
CHST1, SPG7, SEMG1, UNG, RNF19A, GCH1, LHX8, CRHBP, DCLK1, PQBP1, PDE1A, SYT1, SRSF9, TRHDE, UBQLN2, DLX6, EPRS1, ITPR3, NADK, CRYM, ETHE1, DGKA, TGOLN2, FAM20C, ADCYAP1R1,
TUBA1B, CDC5L, HPCA, CA5B, ISL2, ALDH1B1, HCRTR2, SPAG6, PPY, SP6, PTPRO, ARL2, OAZ2, GRHPR, AGRP, TOM1, RXFP2, RGS6, PLCB3, BIN3, TRHR, SALL4, TXNL4B, DTNA, IGHA1,
TFG, RGS10, MLF1, GFRA1, ARHGEF9, PLCE1, CHMP2B, SYT3, KCNK18, SV2A, SH2D5, EFNA4, HTR1F, INPP5A, WFS1, NUP62, TTK, U2AF2, GNPTAB, SULT4A1, FGF13, TUB, PIK3CG, KCNJ9, EGR3,
ZBTB32, SSTR2, INPPL1, GSTM1, CHST2, DYNLRB1, TUBA1C, SLC6A15, APTX, AKR1C4, HTR1B, ADRA1D, PLCG1, CUX2, WNT7B, HCN2, PRX, NDEL1, EPHB1, NR0B1, ALDH3A2, HCN1, FOXRED1, VAPA, PCNT,
MNDA, HNRNPM, DLX1, UNC13B, CALCR, IKBKG, SLC32A1, GDF5, CAPN2, HDC, SEMA3E, LSAMP, PGRMC2, AHCY, APPL1, CHRM2, ACTB, RAMP3, IGFBP6, DNAJB6, ODC1, RBSN, GDA, PAM, TPPP,
P2RY14, NTRK1, ATL1, JAK1, GNA15, ACTG1, SS18, CLCA4, EHMT1, ROM1, GNA11, MPZ, OPN4, MYOC, RPS6KA5, ADORA3, FXYD1, ADAM19, EMG1, TNFRSF10B, PROP1, GALR1
